Relations of Homo sapiens FBXO47 in curated interaction databases, through Pathway Commons

FBXO47 interacts with HORMAD1 (BioGRID) [PMID 35489071].
FBXO47 is in a complex with CUL1 (IntAct) [PMID 14681455, 15520277, 34445249, 35489071]; RBX1 (IntAct) [PMID 14681455, 15520277, 34445249, 35489071]; SKP1 (IntAct) [PMID 14681455, 15520277, 34445249, 35489071].